Disease: spinocerebellar ataxia 40
Species: Caenorhabditis elegans
Database: Alliance of Genome Resources disease annotations
Description: An autosomal dominant cerebellar ataxia that is characterized by progressive gait abnormalities, dysarthria, tremor and hyporeflexia, has material basis in mutation in the CCDC88C gene.
Identifier: DOID:0050986
Synonyms: SCA40; spinocerebellar ataxia type 40
Parent terms: is a autosomal dominant cerebellar ataxia
Evidence codes: IEA electronic annotation

Associated genes (1):
- grdn-1 (Girdin homolog): implicated via orthology, IEA based on CCDC88C (Hsa)
